Organism: Homo sapiens
Source: miEAA, miRBase Cluster precursor

microRNAs (2):
hsa-mir-345, hsa-mir-6764

microRNA set: chr14 100277357 100307956
